Senior-Loken syndrome 9
Drosophila melanogaster, Alliance of Genome Resources disease annotations

A Senior-Loken syndrome characterized by early-onset nephronophthisis and pigmentary retinopathy that has material basis in homozygous or compound heterozygous mutation in the TRAF3IP1 gene on chromosome 2q37.

Identifier: DOID:0061283
Synonyms: SLSN9; TRAF3IP1-RELATED CONDITION; TRAF3IP1-RELATED DISORDERS
Parent terms: is a Senior-Loken syndrome
Evidence codes: IEA electronic annotation

Associated genes (1):
- IFT54 (Intraflagellar transport 54): implicated via orthology, IEA based on IFT54 (Hsa)
